ENDOPLASMIC RETICULUM EXIT SITE
Homo sapiens, Enrichr library COMPARTMENTS Curated 2025

Set type: proteins located in a subcellular compartment
Resource: https://compartments.jensenlab.org/Search

Genes (30):
APOB, CFAP73, CTAGE1, CTAGE15, CTAGE6, CTAGE8, CTAGE9, HLA-A, LRRK2, MIA3, MPPE1, PDCD6, PDCD6IP, PLPP3, PREB, SAR1A, SAR1B, SEC16A, SEC16B, SEC23A, SEC23B, SEC24A, SEC24B, SEC24C, SEC24D,
SEC31A, SEC31B, SURF4, TFG, TMED5
